# MEPCE

Organism: Homo sapiens
Source: miEAA, NPInter mature

microRNAs (43):
hsa-miR-335-3p, hsa-miR-181a-2-3p, hsa-miR-212-5p, hsa-miR-423-5p, hsa-miR-1260a, hsa-miR-214-3p, hsa-miR-588, hsa-miR-4266, hsa-miR-877-3p, hsa-miR-125b-5p, hsa-miR-299-3p, hsa-miR-216b-5p, hsa-miR-488-3p, hsa-miR-30c-2-3p, hsa-miR-4257, hsa-miR-129-5p, hsa-miR-545-3p, hsa-miR-155-3p, hsa-miR-1224-3p, hsa-miR-1260b, hsa-miR-744-3p, hsa-miR-1306-3p, hsa-miR-30c-1-3p, hsa-miR-450a-1-3p, hsa-miR-500b-5p,
hsa-miR-3123, hsa-miR-151a-3p, hsa-miR-203a-3p, hsa-miR-1301-3p, hsa-miR-138-2-3p, hsa-miR-181b-3p, hsa-miR-532-3p, hsa-miR-184, hsa-miR-493-5p, hsa-miR-296-3p, hsa-miR-18b-3p, hsa-miR-98-5p, hsa-miR-193b-3p, hsa-miR-3189-3p, hsa-miR-2116-3p, hsa-miR-3184-3p, hsa-miR-539-5p, hsa-miR-3153
